Relations of Homo sapiens KRTAP5-1 in curated interaction databases, through Pathway Commons

KRTAP5-1 interacts with CRY2 (IntAct/BioGRID) [PMID 32296183]; CST9L (IntAct/BioGRID) [PMID 32296183]; DHRS1 (IntAct/BioGRID) [PMID 32296183]; KRTAP10-1 (BioGRID) [PMID 32296183]; KRTAP4-12 (IntAct/BioGRID) [PMID 32296183]; KRTAP5-3 (IntAct/BioGRID) [PMID 32296183]; KRTAP5-6 (IntAct/BioGRID) [PMID 32296183]; MT1M (IntAct/BioGRID) [PMID 32296183]; PHLDA1 (BioGRID) [PMID 32296183]; SMOC2 (IntAct/BioGRID) [PMID 32296183]; ZNF575 (IntAct/BioGRID) [PMID 32296183].